GO term: NFAT protein binding
Species: Rattus norvegicus
Database: Gene Ontology annotations
Description: Binding to NFAT (nuclear factor of activated T cells) proteins, a family of transcription factors. NFAT proteins have crucial roles in the development and function of the immune system.
Identifier: GO:0051525
Synonyms: NFAT binding; nuclear factor of activated T cell protein binding
Parent terms: is a RNA polymerase II-specific DNA-binding transcription factor binding
Aspect: molecular function
Evidence codes: IEA electronic annotation; IPI physical interaction; ISO sequence orthology

Genes annotated directly (6):
- Mapk14 (mitogen activated protein kinase 14): enables, ISO
- Gata4 (GATA binding protein 4): enables, IPI with Nfatc4 PMID:22198280
- Foxp3 (forkhead box P3): enables, ISO
- Gata6 (GATA binding protein 6): enables, ISO
- Ppara (peroxisome proliferator activated receptor alpha): enables, IPI with Nfatc4 PMID:22198280
- Spi1 (Spi-1 proto-oncogene): enables, IEA; ISO
